Organism: Homo sapiens
Source: Human Phenotype Ontology gene annotations

Genes with this phenotype in their diseases (18):
- WNT10A (Wnt family member 10A): Oligodontia (ORPHA:99798, frequent)
- LRP6 (LDL receptor related protein 6): Oligodontia (ORPHA:99798, frequent)
- EDARADD (EDAR associated via death domain): Oligodontia (ORPHA:99798, frequent)
- B3GLCT (beta 3-glucosyltransferase): Peters plus syndrome (OMIM:261540)
- ERCC3 (ERCC excision repair 3, TFIIH core complex helicase subunit): trichothiodystrophy 2, photosensitive (OMIM:616390, 1/2)
- EIF4A3 (eukaryotic translation initiation factor 4A3): Richieri Costa-Pereira syndrome (ORPHA:3102, frequent)
- SUMO1 (small ubiquitin like modifier 1): Oligodontia (ORPHA:99798, frequent)
- BCOR (BCL6 corepressor): microphthalmia, syndromic 1 (OMIM:309800)
- GREM2 (gremlin 2, DAN family BMP antagonist): Oligodontia (ORPHA:99798, frequent)
- BLM (BLM RecQ like helicase): Bloom syndrome (OMIM:210900)
- NAA10 (N-alpha-acetyltransferase 10, NatA catalytic subunit): microphthalmia, syndromic 1 (OMIM:309800)
- MSX1 (msh homeobox 1): Oligodontia (ORPHA:99798, frequent)
- PAX9 (paired box 9): Oligodontia (ORPHA:99798, frequent)
- WNT10B (Wnt family member 10B): Oligodontia (ORPHA:99798, frequent)
- FGFR1 (fibroblast growth factor receptor 1): Oligodontia (ORPHA:99798, frequent)
- TGFA (transforming growth factor alpha): Oligodontia (ORPHA:99798, frequent)
- IRF6 (interferon regulatory factor 6): Oligodontia (ORPHA:99798, frequent)
- EDA (ectodysplasin A): Oligodontia (ORPHA:99798, frequent)

Phenotype: Agenesis of maxillary lateral incisor
Agenesis of one or more maxillary lateral incisor, comprising the maxillary lateral primary incisor and maxillary lateral secondary incisor.
Identifier: HP:0000690
Synonyms: Absent upper lateral incisors; Failure of development of maxillary lateral incisor
Parent terms: is a Agenesis of lateral incisor; is a Agenesis of maxillary incisor
Child terms with annotated genes: Agenesis of permanent maxillary lateral incisor (1)
